Gene list: MP_DILATED_CAPILLARY
Species: Mus musculus
Database: MSigDB 2026.2.Mm, Mammalian Phenotype Ontology
Description: stretched or widened aperture of the luminal space of one or more of the small branching blood vessels that form a network between the arterioles and venules
Exact source: MP:0020326

Members (13):
Col4a1, Itga3, C1galt1, Pdgfb, Fbln1, Crim1, Adtrp, Apoe, Vegfa, Foxc2, Nphs2, Col4a5, Lama4
